Organism: Mus musculus
Source: MSigDB 2026.2.Mm, GO biological process

Members (7):
- Dctn1 (dynactin 1)
- Gramd1b (GRAM domain containing 1B)
- Npc1 (NPC intracellular cholesterol transporter 1)
- Npc2 (NPC intracellular cholesterol transporter 2)
- Osbpl1a (oxysterol binding protein-like 1A)
- Rab7 (RAB7, member RAS oncogene family)
- Rilp (Rab interacting lysosomal protein)

Gene set: GOBP_LYSOSOME_TO_ER_CHOLESTEROL_TRANSPORT
lysosome to ER cholesterol transport
Exact source: GO:0090120
